Organism: Rattus norvegicus
Source: Alliance of Genome Resources disease annotations
Evidence codes: IEA electronic annotation

Associated genes (2):
- Vegfc (vascular endothelial growth factor C): marker via orthology, IEA based on VEGFC (Hsa)
- Kiss1r (KISS1 receptor): marker via orthology, IEA based on KISS1R (Hsa)

Further genes annotated to more specific terms (4):
Met Mir210 Myc Prcc

Disease: papillary carcinoma
A carcinoma that is derives from epithelial cells with finger like projections.
Identifier: DOID:3113
Synonyms: papillary carcinomas
Parent terms: is a carcinoma; is a squamous cell neoplasm
Child terms with annotated genes: papillary renal cell carcinoma (4)
